nucleosomal dna binding
Homo sapiens, Harmonizome dataset GO Molecular Function Annotations 2015

Interacting selectively and non-covalently with the DNA portion of a nucleosome. (Gene Ontology, GO_0031492)

Link: http://amigo.geneontology.org/amigo/term/GO:0031492
Set type: molecular function

Genes (28):
ACTB ACTL6A CHD4 GATAD2B H1-8 H2AZ1 H3-5 HDAC1 HDAC2 HMGA2 HMGN1 HMGN2 HMGN3 HMGN4 HMGN5 HNRNPC MACROH2A1 MBD2 MBD3 MTA2 RBBP4 RCC1 SMARCA4 SMARCB1 SMARCC1
SMARCC2 SMARCD2 SMARCE1
